Organism: Homo sapiens
Source: ENCORI (starBase), predicted sites supported by Argonaute CLIP-seq

Targets (1761):
AAK1, ABCA1, ABCD3, ABCE1, ABHD17B, ABHD2, ABI1, ABL2, AC008695.1, AC012213.5, AC013394.1, AC069544.1, AC087721.2, AC093525.2, AC093884.1, AC098850.3, AC116366.1, AC118553.2, AC244197.3, ACADM, ACAP2, ACBD3, ACER3, ACSL3, ACSL4,
ACSL6, ACTN1, ACTR2, ACTR3, ACVR1, ACYP1, ADAM10, ADAM22, ADAM9, ADAMTS9, ADAMTSL1, ADAMTSL3, ADD3, ADGRF5, ADGRG1, ADGRG6, ADGRL2, ADNP2, ADO, ADPGK, ADRB1, AEBP2, AFAP1, AFAP1L1, AFF3,
AFF4, AGAP1, AGFG1, AGL, AGPAT3, AGPS, AGTPBP1, AHCTF1, AHCYL1, AHI1, AHNAK, AHR, AK2, AK3, AKAP11, AKIRIN2, AL096711.2, AL135905.2, AL138752.2, AL358113.1, AMMECR1, ANGEL2, ANK2, ANK3, ANKRA2,
ANKRD17, ANKRD40, ANKRD46, ANKRD50, ANLN, ANTXR1, ANXA1, ANXA4, ANXA5, AP001931.2, AP1G1, AP1S2, AP1S3, APAF1, APH1B, APLN, APOLD1, APOOL, APP, APPBP2, APPL1, AQP4, ARCN1, AREL1, ARF1,
ARFGEF2, ARHGAP11A, ARHGAP12, ARHGAP18, ARHGAP20, ARHGAP29, ARHGAP5, ARHGEF10L, ARHGEF12, ARHGEF7, ARID3A, ARID4A, ARID4B, ARID5B, ARL5A, ARL5B, ARL8B, ARMCX3, ARPC2, ARPP19, ARPP21, ARRDC3, ARSK, ASAP1, ASAP2,
ASCC3, ASF1A, ASF1B, ASPH, ASPM, ATAD1, ATAD2, ATAD5, ATF2, ATF7, ATG4C, ATL3, ATP11B, ATP11C, ATP13A3, ATP2B1, ATP2B2, ATP2B4, ATP5MC3, ATP5MG, ATP6AP2, ATP6V0C, ATP6V1D, ATP6V1G1, ATP6V1H,
ATP7B, ATP8A1, ATP8B1, ATP8B2, ATRNL1, ATXN1, ATXN2L, ATXN3, AUTS2, AVL9, AZIN1, B3GNT2, B4GALT1, B4GAT1, BAZ1A, BAZ2A, BAZ2B, BBS10, BBX, BCAP29, BCAT1, BCCIP, BCL2, BCL2L11, BCLAF1,
BDNF, BET1, BHLHE40, BICD2, BIRC2, BKGD, BLOC1S4, BLZF1, BMP2, BMPR2, BNIP2, BOLA3, BRD1, BRD3, BRD7, BRF2, BRI3BP, BRMS1L, BRWD3, BSDC1, BTF3L4, BTG2, BUB3, C11orf58, C19orf12,
C1D, C1GALT1, C1orf52, C2CD2, C2CD5, C4orf46, C5orf24, C9orf72, CA8, CAB39, CALCR, CALCRL, CALD1, CALU, CAMK2N1, CAMKK2, CAMSAP1, CAMSAP2, CAND1, CAPN1, CAPN2, CARMIL1, CARNMT1, CASC3, CASD1,
CASQ2, CAST, CAVIN2, CAVIN4, CBFB, CBL, CBLN2, CBLN4, CBX4, CCDC127, CCDC144A, CCDC186, CCDC47, CCDC50, CCDC68, CCDC88A, CCL2, CCN2, CCN3, CCNB1, CCND1, CCND2, CCNG1, CCNL2, CCNT2,
CCNYL1, CCSER2, CCT4, CD109, CD164, CD44, CD46, CD47, CD55, CD69, CD9, CDC23, CDC25A, CDC40, CDC42BPA, CDC42EP3, CDC42SE1, CDC50A, CDC6, CDC73, CDCA3, CDH5, CDK14, CDK16, CDK17,
CDK5R1, CDK6, CDKN2AIP, CDON, CDS2, CDV3, CEBPD, CELF2, CEMIP2, CENPK, CENPQ, CEP135, CEP15, CEP43, CEP55, CEP97, CHD1, CHD2, CHD9, CHGB, CHL1, CHML, CHMP2B, CHPT1, CHSY1,
CHUK, CILK1, CISD1, CITED2, CLDN12, CLDND1, CLEC2D, CLOCK, CLPX, CLTC, CMTM6, CNBP, CNKSR2, CNN3, CNOT6, CNOT8, CNR1, CNTF, COBLL1, COL12A1, COL2A1, COMMD8, COMT, COPS2, COPS5,
COQ10B, CORO1C, COX10, COX5A, CPD, CPE, CPEB2, CPEB3, CPM, CPOX, CPSF2, CPSF6, CREB1, CREB5, CREBRF, CRIM1, CRKL, CRTC2, CSDE1, CSE1L, CSGALNACT2, CSNK1A1, CSNK1G3, CSRNP2, CSRNP3,
CTDSPL2, CTNND1, CTR9, CTSL, CUL3, CUL4B, CXADR, CXCL10, CXCL11, CXCL8, CXorf38, CYBRD1, CYCS, CYP1B1, CYP26B1, CYP2U1, CYP51A1, CYRIB, CYTIP, DAAM1, DAB2IP, DACT1, DAPK1, DARS1, DAZAP2,
DCAF16, DCAF7, DCAF8, DCK, DCLK1, DCLRE1C, DCP2, DCTD, DCTN4, DCTN5, DCUN1D1, DCUN1D4, DDX21, DDX3X, DDX3Y, DDX47, DDX6, DEK, DENND5B, DENR, DEPDC5, DERA, DHX9, DICER1, DIP2B,
DIPK2A, DLG1, DLG2, DLGAP5, DLX1, DNAAF5, DNAJB1, DNAJB14, DNAJB9, DNAJC10, DNAJC25-GNG10, DNAJC27, DNM2, DNM3, DOCK10, DOCK4, DOCK9, DOK6, DORIP1, DPP8, DPY19L1, DPY19L4, DPYSL2, DRAM1, DSC3,
DST, DSTYK, DTD2, DUS4L-BCAP29, DUSP11, DUSP6, DYNC2LI1, DYNLT3, DYRK2, DZIP1, E2F7, ECHDC1, EDIL3, EEA1, EEIG2, EFCAB14, EFR3A, EHD2, EID2, EIF1AX, EIF2S1, EIF2S3, EIF3J, EIF4E, EIF4G2,
EIF5, ELAVL1, ELK4, ELOVL2, ELOVL7, EMC7, EMCN, EML4, ENAH, ENSA, EP300, EPAS1, EPB41L1, EPB41L2, EPC2, EPN2, EPRS1, EPS15, EPS8, ERBB3, ERCC6, ERCC6L2, ERI1, ESRP1, ESYT2,
ETFRF1, ETNK1, ETS1, ETS2, ETV1, EVI5, EXOC5, EXOC8, F2R, FAF2, FAM120A, FAM135A, FAM13B, FAM169A, FAM171B, FAM177A1, FAM199X, FAM204A, FAM219A, FAM220A, FAM241A, FAM8A1, FAM91A1, FAR1, FAS,
FAXC, FBN2, FBXL12, FBXL16, FBXL3, FBXO28, FBXO3, FBXO36, FBXO45, FBXW11, FCHO2, FDX1, FEZ2, FGA, FGD4, FGF1, FGF5, FGFR1, FGFR1OP2, FGFR2, FHIP2A, FHL1, FIGN, FKBP1A, FKBP3,
FKTN, FLI1, FMN2, FMNL2, FMR1, FNDC3A, FNDC3B, FOSB, FOSL2, FOXA1, FOXC1, FOXJ3, FOXK1, FOXN2, FOXP1, FRMD6, FRS2, FRYL, FSCN1, FSTL1, FTO, FUBP3, FUT9, FYCO1, FZD3,
FZD6, G3BP2, GABPA, GABRA1, GABRA4, GABRB3, GAD2, GALNT1, GALNT6, GAN, GAS1, GATA3, GATA6, GCC2, GDA, GFPT1, GHR, GIGYF2, GLCCI1, GLO1, GLS, GLUD1, GLUL, GM2A, GMFB,
GNAI1, GNAQ, GNB1, GNB5, GNG10, GNL3, GNL3L, GNPNAT1, GOLM1, GOLT1B, GOT2, GPCPD1, GPD2, GPHN, GPN3, GPR63, GPX3, GPX8, GRK3, GRM3, GRPEL2, GRSF1, GSE1, GSK3B, GSKIP,
GTF2A1, GTPBP10, GUCY1A2, GXYLT1, H2AZ2, HACD3, HACE1, HAPSTR1, HBP1, HBS1L, HDDC3, HECA, HECTD1, HEG1, HELLS, HELZ, HERPUD2, HIBADH, HIF1A, HIKESHI, HIPK1, HIPK2, HIPK3, HIVEP1, HIVEP2,
HMG20A, HMGA2, HMGB2, HMGCS1, HMGXB4, HNRNPA3, HNRNPAB, HNRNPC, HNRNPH3, HNRNPLL, HNRNPU, HOMER1, HOOK1, HOOK3, HOXA11, HOXA13, HOXA3, HOXB7, HOXD1, HP1BP3, HS6ST3, HSBP1, HSDL1, HSP90AA1, HSPA13,
HSPG2, HSPH1, IBTK, ID1, ID3, ID4, IDH1, IDI1, IDS, IFIT5, IFNAR1, IFT80, IGF2BP1, IGF2BP2, IGFBP5, IKZF2, IL1R1, IL1RAP, IL6ST, IMPA1, ING1, INO80D, INPP4A, INPP5A, INPP5D,
INPPL1, INSIG2, INSR, INTS2, INTS6, IPMK, IPO5, IPO7, IPO8, IPPK, IREB2, IRF2, IRF4, ISOC1, ITGAV, ITGB8, ITPR1, ITPRID2, ITPRIPL2, JAG2, JAK1, JCAD, JKAMP, JMJD1C, JMY,
JOSD1, KAT6A, KAT7, KCMF1, KCNC4, KCNIP4, KCNMB4, KCNT2, KCNV1, KCTD12, KCTD20, KDELR2, KDM6B, KDR, KDSR, KHNYN, KHSRP, KIAA0408, KIDINS220, KIF1B, KIF20A, KIF20B, KIF3A, KIF5B, KIN,
KIRREL1, KLF10, KLF12, KLF3, KLF5, KLHL2, KLHL28, KLHL4, KLHL42, KLHL5, KLHL8, KMT2C, KMT5B, KPNA1, KPNA5, KPNA6, KRIT1, LAMA4, LANCL3, LARP1, LARP4, LARP4B, LATS1, LBR, LCA5,
LCOR, LCORL, LDB2, LDLRAD4, LEPROT, LEPROTL1, LGALS8, LGR4, LGR5, LHFPL2, LIFR, LIMK2, LIN28B, LIN7C, LIPG, LMNB1, LNPEP, LNX2, LONP2, LONRF2, LOX, LPAR1, LPCAT2, LPGAT1, LPL,
LPP, LRRC40, LRRC58, LRRK2, LRRTM2, LTV1, LUC7L3, LYPLA1, LYSMD3, MACC1, MAF, MAGI1, MAGI2, MAGT1, MAML2, MAN1A1, MAN1A2, MAP1B, MAP2, MAP2K1, MAP3K1, MAP3K21, MAP3K7, MAP4K3, MAP4K4,
MAP4K5, MAP9, MAPK1, MAPK14, MAPKAP1, MAPRE2, MARCHF3, MARCHF5, MARCHF6, MATCAP2, MATR3, MBNL1, MBNL2, MBNL3, MCFD2, MED13, MED13L, MED6, MEF2A, MEF2C, MEF2D, MEIS1, MEX3B, MEX3C, MFAP3,
MGA, MGAT4A, MGST1, MIB1, MICU3, MIDEAS, MIER1, MIGA1, MINDY2, MINPP1, MIS18BP1, MITF, MKLN1, MKX, MLF2, MLLT11, MLX, MMD, MME, MMGT1, MMP16, MMRN1, MOB1B, MOB4, MOBP,
MOCS2, MON2, MOXD1, MPHOSPH10, MRPL19, MRPL33, MRPL42, MSANTD4, MSH2, MSI2, MSN, MTARC1, MTCH2, MTDH, MTF1, MTF2, MTFR1L, MTMR2, MTMR7, MTPN, MTR, MTREX, MTURN, MTX3, MYCBP,
MYCN, MYCT1, MYH10, MYLIP, MYLK, MYO1B, MYO5A, MYO5B, MYZAP, MZT1, N4BP2, NAA15, NAA16, NAB1, NABP1, NADK2, NAMPT, NAP1L1, NAP1L3, NAP1L5, NAPG, NARS1, NBN, NCAM2, NCK1,
NCKAP1, NCOA2, NCOA3, NCOA4, NCOA7, NDFIP2, NDUFA5, NDUFB4, NDUFB6, NDUFS1, NEBL, NEDD1, NEK4, NEMF, NEMP1, NET1, NETO2, NEUROD1, NEXN, NF1, NFAT5, NFE2L2, NFIA, NFYB, NHLRC2,
NID1, NIF3L1, NIN, NKIRAS1, NKTR, NLK, NNT, NOLC1, NONO, NOTCH2, NOVA1, NR1D2, NR2C2, NR3C1, NR4A3, NRARP, NRAS, NRCAM, NRN1, NRXN1, NRXN3, NSD2, NSD3, NT5DC1, NT5E,
NUAK1, NUFIP2, NUP107, NUP153, NUP160, NUP210, NUP50, NUP58, NUS1, NUSAP1, NXF1, NXPE3, NXPH1, NXT2, OAT, OAZ2, OGT, OLA1, OLR1, OMA1, ORC2, OSBPL10, OSBPL11, OSBPL8, OTUD3,
OTUD4, OXCT1, OXR1, PABIR2, PABPC1, PABPC4L, PACRGL, PAFAH1B1, PAG1, PAICS, PAIP2, PALLD, PALM2AKAP2, PALS1, PANK3, PAPOLA, PAPPA, PAPSS1, PARD6B, PATL1, PAWR, PBRM1, PCBP2, PCDH10, PCDH11X,
PCDH11Y, PCDH18, PCDHA1, PCDHA10, PCDHA11, PCDHA12, PCDHA13, PCDHA2, PCDHA3, PCDHA4, PCDHA5, PCDHA6, PCDHA7, PCDHA8, PCDHA9, PCDHAC1, PCDHAC2, PCDHGB7, PCGF3, PCGF5, PCID2, PCMT1, PCMTD2, PCNP, PDCD4,
PDCD7, PDE12, PDE3A, PDE5A, PDHX, PDIA6, PDLIM5, PDS5A, PDXK, PEA15, PEAK1, PEAR1, PEG10, PELI1, PER3, PERP, PEX5L, PFN2, PGAP1, PGLS, PGR, PGRMC2, PHACTR2, PHAX, PHC3,
PHF12, PHF2, PHF20L1, PHF23, PHF5A, PHF6, PHTF2, PHYHIPL, PI15, PI4K2B, PIBF1, PICALM, PIGK, PIGM, PIGN, PIGY, PIK3AP1, PIK3C2A, PIKFYVE, PIP5K1A, PITX2, PJA2, PKD2, PLAC8, PLAG1,
PLCB1, PLCL1, PLEC, PLEKHA1, PLEKHA3, PLEKHA5, PLEKHB2, PLOD2, PLPP3, PLPP6, PLS3, PLSCR1, PLSCR4, PLXNA1, PLXNA2, PLXND1, PM20D2, PMAIP1, PMEPA1, PNMA1, PNPLA8, PNRC1, PNRC2, POGLUT3, POLK,
POLR1F, POLR2M, PON2, POU2F1, PPARG, PPAT, PPFIA1, PPFIA2, PPFIBP1, PPIP5K2, PPM1B, PPP1R12A, PPP2CA, PPP3CA, PPP4R3A, PRDM1, PRDM2, PRDX6, PREPL, PRICKLE1, PRICKLE2, PRKAA1, PRKAB2, PRKACB, PRKAR2B,
PRKCE, PRKCI, PROCR, PROSER1, PROX1, PRPF39, PRSS23, PRTG, PSD3, PSMB2, PSME3IP1, PTAR1, PTBP3, PTEN, PTGER4, PTGFRN, PTGS2, PTP4A1, PTP4A2, PTPN11, PTPN12, PTPN4, PTPRB, PTPRE, PUM1,
PUM2, PURA, PURB, PYURF, QKI, RAB11A, RAB11FIP2, RAB12, RAB14, RAB18, RAB21, RAB23, RAB2A, RAB3C, RAB3GAP2, RAB3IP, RAB8B, RABEP1, RABL3, RAD50, RAD54B, RALGDS, RAN, RANBP6, RAP1A,
RAP1B, RAP2A, RAP2C, RAPGEF6, RAPGEFL1, RARB, RASGRP3, RASSF2, RASSF8, RB1, RBBP4, RBFOX1, RBM12, RBM12B, RBM24, RBM25, RBM27, RBM33, RBM5, RBM8A, RBPMS, RC3H2, RCAN1, RCHY1, RCN2,
RCOR1, RDX, RECK, REEP3, REEP5, REPS2, RESF1, REST, RETREG1, REV3L, RFC3, RFK, RFX7, RFXAP, RGCC, RGMB, RGS1, RGS4, RGS5, RHEB, RHOA, RHOB, RHOBTB3, RHOQ, RICTOR,
RIF1, RIMKLB, RIMOC1, RIOK3, RLIG1, RMND5A, RNF11, RNF111, RNF114, RNF14, RNF141, RNF144B, RNF146, RNF149, RNF157, RNF2, RNF214, RNF217, RNF38, RNMT, RO60, ROCK2, ROR1, RORA, RP2,
RPE, RPL38, RPS6KA3, RPS6KA5, RPS6KC1, RREB1, RRM2, RRM2B, RRP1B, RSBN1, RSL24D1, RSRC2, RSRP1, RTF2, RTL6, RTN4, RUNDC3B, S1PR1, SACK1D, SACM1L, SAMD4A, SAMD8, SAMHD1, SAR1B, SART3,
SATB1, SATB2, SAV1, SBDS, SCAF11, SCAF8, SCAMP1, SCARB2, SCD, SCML1, SCML2, SCN2A, SDC4, SDCBP, SDE2, SEC11A, SEC14L1, SEC24A, SEC24B, SEC24C, SEC62, SECISBP2L, SEH1L, SEL1L, SELENOF,
SELENOI, SELENON, SELENOT, SEMA3D, SEMA5A, SEMA6D, SENP2, SENP6, SEPHS2, SEPTIN2, SEPTIN7, SERINC1, SERINC3, SERPINB5, SERPINB9, SERPINE1, SERTAD2, SESN3, SESTD1, SETD5, SETX, SF3A1, SFPQ, SGK3, SGTB,
SH3BGRL, SH3BGRL2, SH3PXD2A, SHC3, SHCBP1, SHPRH, SHTN1, SIK3, SIPA1L2, SIX4, SKA2, SKAP2, SKIL, SKP1, SLAIN2, SLC12A2, SLC12A6, SLC16A10, SLC16A14, SLC16A6, SLC18B1, SLC1A2, SLC20A2, SLC25A24, SLC25A27,
SLC25A32, SLC25A36, SLC25A40, SLC26A2, SLC2A1, SLC2A10, SLC30A1, SLC30A9, SLC35F5, SLC36A4, SLC38A1, SLC38A2, SLC39A14, SLC4A7, SLC5A3, SLC6A17, SLC71A1, SLC7A11, SLC7A2, SLC8A1, SLF2, SLFN11, SLFN5, SLIT2, SLIT3,
SLITRK4, SLK, SMAD2, SMAD5, SMAD7, SMARCAD1, SMC1A, SMC2, SMCHD1, SMG1, SMNDC1, SMS, SNAP23, SNAP25, SNRNP27, SNRPC, SNU13, SNX10, SNX12, SNX16, SNX5, SOAT1, SOCS4, SOCS5, SOCS6,
SOD2, SORBS1, SOWAHC, SOX9, SP1, SP3, SPAG9, SPATA2, SPCS3, SPEN, SPIN4, SPRED1, SPRY1, SPRY2, SPRY4, SPRYD7, SPTBN1, SPTLC2, SPTSSA, SPTSSB, SREK1IP1, SRP9, SRPK1, SRPRA, SRSF11,
SRSF3, SS18, SS18L1, SSR3, STAG2, STAM2, STARD13, STARD4, STAT1, STEAP2, STK17A, STK17B, STK38, STK39, STK4, STMN1, STON1, STOX2, STRN, STRN3, STX17, STX2, STX6, STX7, STXBP3,
STXBP4, STXBP6, STYX, SUB1, SUCLA2, SUCO, SUN1, SUZ12, SVEP1, SVIP, SWAP70, SYF2, SYNCRIP, SYNJ1, SYNJ2BP, SYT1, SYT14, TAB2, TAF3, TAF9B, TANC1, TAOK1, TAOK3, TARBP1, TAX1BP1,
TBC1D23, TBC1D2B, TBCCD1, TBL1XR1, TBX3, TCAF1, TCEA1, TCEAL9, TCF12, TCF4, TCF7L2, TCP11L2, TDG, TEAD1, TEDC2, TENM2, TENT4B, TENT5A, TET3, TFAM, TFG, TFPI, THAP5, THBS1, THOC2,
THRA, THRAP3, THRB, TIFA, TIMCC, TIMM10B, TIMM8A, TIPRL, TJP1, TJP2, TLCD3A, TLR4, TM4SF18, TM9SF2, TM9SF3, TMBIM6, TMED10, TMED7, TMED8, TMEM106B, TMEM123, TMEM161B, TMEM167A, TMEM168, TMEM170B,
TMEM181, TMEM196, TMEM230, TMEM245, TMEM248, TMEM267, TMEM268, TMEM33, TMEM35A, TMEM39A, TMEM47, TMEM64, TMEM65, TMEM68, TMEM87A, TMEM87B, TMF1, TMOD2, TMOD3, TMPPE, TMSB10, TMTC3, TMX1, TMX3, TNFRSF11B,
TNFRSF21, TNKS, TNKS2, TNPO1, TNRC6A, TNRC6B, TOB1, TOLLIP, TOMM20, TOMM5, TOMM70, TOP1, TOR1AIP2, TP53INP1, TPBG, TPM3, TRA2B, TRAF6, TRAM1, TRIB1, TRIM23, TRIM25, TRIM44, TRIM8, TRIP11,
TRPS1, TRUB1, TSEN15, TSHZ1, TSPAN12, TSPAN9, TTBK2, TTC14, TTC3, TTC33, TTC8, TTLL7, TUBGCP3, TWF1, TWSG1, TXNRD1, U2SURP, UACA, UBA2, UBA3, UBA6, UBE2C, UBE2D1, UBE2E1, UBE2E3,
UBE2G2, UBE2K, UBE2O, UBE2W, UBE4A, UBN2, UBQLN2, UBR3, UBR5, UBR7, UBXN7, UCHL5, UGGT1, UHMK1, ULBP2, ULK2, UNC50, UNC80, USP1, USP12, USP25, USP32, USP37, USP38, USP48,
USP6NL, USP9X, UTRN, UVRAG, VAMP2, VAMP3, VAPA, VAV3, VCPIP1, VEGFA, VEZF1, VGLL3, VIM, VLDLR, VPS13A, VPS13C, VPS26A, VPS35, VPS41, VTA1, VTI1B, WAC, WASF1, WASHC4, WBP2,
WBP4, WDFY3, WDR26, WDR36, WDR41, WDR43, WDR44, WDR48, WDR72, WDR89, WIPF1, WIPF2, WIPI1, WNK1, WNT5A, WRN, WSB1, WTAP, WWC1, WWTR1, XBP1, XIAP, XPR1, XRCC5, XRN1,
YAP1, YIPF4, YKT6, YOD1, YPEL2, YPEL5, YTHDF3, YWHAZ, ZBED3, ZBED6, ZBTB10, ZBTB11, ZBTB18, ZBTB33, ZBTB34, ZBTB38, ZBTB41, ZC3H11A, ZC3H12C, ZC3H6, ZC3H7B, ZC3HAV1L, ZCCHC14, ZCCHC24, ZDHHC17,
ZDHHC2, ZDHHC20, ZDHHC21, ZDHHC5, ZDHHC6, ZEB2, ZFAND3, ZFC3H1, ZFHX3, ZFP14, ZFP30, ZFP36, ZFP36L1, ZFP91, ZFPM2, ZFYVE16, ZIC1, ZIC5, ZKSCAN1, ZKSCAN8, ZMIZ1, ZMPSTE24, ZMYM5, ZNF106, ZNF124,
ZNF146, ZNF148, ZNF175, ZNF207, ZNF24, ZNF248, ZNF253, ZNF260, ZNF264, ZNF267, ZNF274, ZNF275, ZNF292, ZNF326, ZNF362, ZNF451, ZNF516, ZNF521, ZNF543, ZNF557, ZNF566, ZNF621, ZNF644, ZNF664, ZNF680,
ZNF708, ZNF711, ZNF740, ZNF827, ZNF84, ZNF91, ZNHIT6, ZRANB1, ZSCAN29, ZSWIM4, ZSWIM6

microRNA: hsa-miR-889-3p
